# mitotic spindle midzone assembly

Organism: Caenorhabditis elegans
Source: Gene Ontology annotations
Aspect: biological process
Evidence codes: IBA biological aspect of ancestor; IDA direct assay; IMP mutant phenotype; NAS non-traceable author statement

The cell cycle process in which the aggregation, arrangement and bonding together of a set of components forms the spindle midzone.

Genes annotated directly (8):
- air-2 (Aurora/IPL1-related protein kinase 2): involved in, IMP PMID:10983970; IMP PMID:11050384; NAS PMID:12707312
- bir-1 (Chromosomal passenger complex protein bir-1): involved in, IMP PMID:10983970; NAS PMID:12707312
- cdc-14 (Tyrosine-protein phosphatase cdc-14): involved in, IMP (happens during WBls:0000003) PMID:12213836
- cls-2 (Protein CLASP-2;TOG domain-containing protein): involved in, IMP PMID:25866924
- csc-1 (Chromosome segregation and cytokinesis defective protein 1): involved in, NAS PMID:12707312
- cyk-4 (Rac GTPase-activating protein 1): involved in, IMP PMID:10871280; IBA
- spd-1 (Protein regulator of cytokinesis 1): involved in, IMP PMID:15458647; IDA PMID:26088160; IBA
- zen-4 (Kinesin-like protein): involved in, IMP PMID:11050384; IMP PMID:9693365; IBA

Complexes and other annotated entities (1):
- Chromosomal passenger complex: involved in, NAS PMID:12707312

Identifier: GO:0051256
Synonyms: mitotic spindle midzone biogenesis; mitotic spindle midzone biosynthesis; mitotic spindle midzone formation; spindle midzone assembly involved in mitosis; spindle midzone biogenesis involved in mitosis; spindle midzone formation involved in mitosis
Parent terms: is a spindle midzone assembly; is a mitotic cell cycle process; part of mitotic spindle elongation; part of mitotic spindle assembly
